# GSS

Organism: Homo sapiens
Source: Harmonizome dataset Pathway Commons Protein-Protein Interactions
Set type: interacting protein
Association: protein-protein associations from low-throughput or high-throughput protein-protein interaction data
Measurement: association by data aggregation

glutathione synthetase. Glutathione is important for a variety of biological functions, including protection of cells from oxidative damage by free radicals, detoxification of xenobiotics, and membrane transport. The protein encoded by this gene functions as a homodimer to catalyze the second step of glutathione biosynthesis, which is the ATP-dependent conversion of gamma-L-glutamyl-L-cysteine to glutathione. Defects in this gene are a cause of glutathione synthetase deficiency. [provided by RefSeq, Jul 2008] (NCBI Entrez Gene Database, 2937)

Genes (32):
MVK, YWHAG, GSTZ1, YWHAE, TERF1, ASS1, OLA1, VCL, ASNS, HMGB3, USP14, GAPDH, GINS3, YWHAH, RAP1GDS1, TAF1, IRF3, RRAGB, DCPS, ONECUT1, PAFAH1B2, UBC, CDK9, HNF4A, YWHAB,
TBCB, PDIA4, ECHS1, ABHD14A, MSN, NRF1, PPP5C

Link: http://www.ncbi.nlm.nih.gov/gene/2937
